carboxylic acid catabolic process
Homo sapiens, Harmonizome dataset GO Biological Process Annotations 2023

The chemical reactions and pathways resulting in the breakdown of carboxylic acids, any organic acid containing one or more carboxyl (-COOH) groups. (Gene Ontology, GO_0046395)

Link: http://amigo.geneontology.org/amigo/term/GO_0046395
Set type: biological process
Association: gene-biological process associations from curated gene annotations
Measurement: association by literature curation

Genes (18):
ACOT4, ACOT8, AMDHD2, BCKDK, ETFA, ETFB, FMO1, GNPDA1, GNPDA2, HOGA1, IL4I1, MPST, NAGK, NPL, PON1, PON3, RENBP, TST
